# Embryonic Lethality MP:0008762

Organism: Mus musculus
Source: Enrichr library MGI Mammalian Phenotype Level 4 2024
Set type: genes associated with a phenotype
Resource: http://www.informatics.jax.org/

Genes (47):
a Alg13 Apc Aurkb Axin1 Birc6 Ddx21 Dgcr8 Erc1 Ext1 Fadd Fzr1 Gli3 Haus3 Ilf2 Jup Kidins220 Kif1b Kitl Knl1 Ltn1 Mcm5 Mib1 Mir205 Mms22l
Mthfd1l Mtor Ngly1 Nip7 Notch1 Notch2 Pax3 Pnpt1 Pofut2 Prc1 Pten Rab7 Rad9a Pan2 Rtn4 Runx1 Siva1 Smg6 Stip1 T Tal1 Tbck
